microRNA set: negative regulation of protein metabolic process
Species: Homo sapiens
Database: miEAA, miRPathDB GO Biological process mature

microRNAs (119):
hsa-miR-93-5p, hsa-miR-590-5p, hsa-miR-25-3p, hsa-miR-133a-3p, hsa-miR-200a-3p, hsa-miR-3201, hsa-miR-96-5p, hsa-miR-663a, hsa-miR-148b-3p, hsa-miR-625-5p, hsa-miR-194-5p, hsa-miR-146a-5p, hsa-miR-5003-5p, hsa-miR-181b-5p, hsa-miR-27a-3p, hsa-miR-4791, hsa-miR-497-5p, hsa-miR-132-3p, hsa-miR-3678-3p, hsa-miR-212-3p, hsa-miR-34c-5p, hsa-miR-148a-3p, hsa-miR-199a-5p, hsa-miR-30d-5p, hsa-miR-195-5p,
hsa-miR-1-3p, hsa-miR-29a-3p, hsa-miR-3175, hsa-miR-19a-3p, hsa-miR-583, hsa-miR-126-3p, hsa-miR-541-5p, hsa-miR-561-3p, hsa-miR-125b-5p, hsa-miR-503-5p, hsa-miR-4700-5p, hsa-miR-200c-3p, hsa-miR-145-5p, hsa-let-7c-3p, hsa-miR-6794-5p, hsa-miR-6870-5p, hsa-miR-214-3p, hsa-miR-6755-3p, hsa-miR-92b-3p, hsa-miR-200b-3p, hsa-miR-15a-5p, hsa-miR-6732-5p, hsa-miR-30a-5p, hsa-miR-429, hsa-miR-6838-5p,
hsa-miR-95-5p, hsa-miR-196b-5p, hsa-miR-34a-5p, hsa-miR-625-3p, hsa-miR-410-3p, hsa-miR-26a-5p, hsa-miR-203a-3p, hsa-miR-744-5p, hsa-miR-4716-3p, hsa-miR-449a, hsa-miR-3616-3p, hsa-miR-27b-3p, hsa-miR-3191-5p, hsa-miR-181c-5p, hsa-miR-4723-5p, hsa-let-7b-5p, hsa-miR-34a-3p, hsa-miR-6805-5p, hsa-miR-424-5p, hsa-miR-222-3p, hsa-miR-107, hsa-miR-184, hsa-miR-190a-3p, hsa-miR-6756-5p, hsa-miR-33b-5p,
hsa-miR-182-5p, hsa-miR-6716-3p, hsa-miR-15b-5p, hsa-miR-138-5p, hsa-miR-16-5p, hsa-miR-99a-5p, hsa-miR-185-5p, hsa-let-7c-5p, hsa-miR-4720-3p, hsa-miR-130a-3p, hsa-miR-103a-3p, hsa-miR-4739, hsa-miR-196a-5p, hsa-miR-486-3p, hsa-miR-4278, hsa-miR-6766-5p, hsa-miR-4756-5p, hsa-miR-31-5p, hsa-miR-3659, hsa-miR-451a, hsa-miR-615-3p, hsa-miR-183-5p, hsa-miR-1233-5p, hsa-miR-155-5p, hsa-miR-221-3p,
hsa-miR-92a-3p, hsa-miR-130b-3p, hsa-miR-17-5p, hsa-miR-218-5p, hsa-miR-518c-3p, hsa-miR-181a-5p, hsa-miR-7111-5p, hsa-miR-224-5p, hsa-miR-152-3p, hsa-miR-29b-3p, hsa-miR-32-5p, hsa-miR-223-3p, hsa-miR-1321, hsa-miR-5011-5p, hsa-miR-21-5p, hsa-miR-34c-3p, hsa-miR-140-5p, hsa-miR-505-5p, hsa-miR-125a-5p
